Organism: Canis lupus familiaris
Source: Gene Ontology annotations
Aspect: biological process
Evidence codes: IEA electronic annotation

Genes annotated directly: involved in, IEA (4):
- HES5 (hes family bHLH transcription factor 5)
- EIF2B5 (eukaryotic translation initiation factor 2B subunit epsilon)
- VPS54 (VPS54 subunit of GARP complex)
- NR3C1 (nuclear receptor subfamily 3 group C member 1)

Further genes annotated to more specific terms (6):
- PSEN1 (presenilin 1)
- S100A9 (S100 calcium binding protein A9)
- IFNG (interferon gamma)
- C5AR1 (complement C5a receptor 1)
- ZFP91 (ZFP91 zinc finger protein, atypical E3 ubiquitin ligase)
- C1QA (complement C1q A chain)

GO term: astrocyte differentiation
The process in which a relatively unspecialized cell acquires the specialized features of an astrocyte. An astrocyte is the most abundant type of glial cell. Astrocytes provide support for neurons and regulate the environment in which they function.
Identifier: GO:0048708
Parent terms: is a glial cell differentiation; part of central nervous system development
Child terms with annotated genes: astrocyte development (7)
